Organism: Homo sapiens
Source: Enrichr library PFOCR Pathways 2023
Set type: genes read from a pathway figure of a published paper
Resource: https://pfocr.wikipathways.org/

Genes (17):
TH, JMY, CDK2, PTEN, TRIM29, TIGAR, E2F1, PERP, MDM2, P3H2, JUN, WT1, PCNA, FAS, PIGS, TOPBP1, BAX

Gene set: PMC6290060 F3
Study: PMC6290060
